Organism: Caenorhabditis elegans
Source: Gene Ontology annotations
Aspect: molecular function
Evidence codes: IBA biological aspect of ancestor; IDA direct assay; IGI genetic interaction

Genes annotated directly (5):
- unc-93: enables, IGI with sup-9 PMID:14534247; IBA
- mps-1 (MiRP K channel accessory Subunit): enables, IDA PMID:12533541; IDA PMID:15799965; IDA PMID:16222231
- mps-3 (MiRP K channel accessory Subunit): enables, IDA PMID:15799965
- mps-4: enables, IDA PMID:15799965
- sup-10: enables, IGI with sup-9 PMID:14534247

Genes annotated directly: enables, IBA (6):
exp-2, kvs-1, kvs-2, kvs-3, kvs-4, kvs-5

Further genes annotated to more specific terms (1):
wnk-1

GO term: potassium channel regulator activity
Binds to and modulates the activity of a potassium channel.
Identifier: GO:0015459
Synonyms: potassium channel gating activity
Parent terms: is a ion channel regulator activity
Child terms with annotated genes: potassium channel inhibitor activity (1)
